Organism: Homo sapiens
Source: miEAA, miRWalk GO mature

microRNAs (21):
hsa-miR-1-3p, hsa-miR-103a-3p, hsa-miR-124-3p, hsa-miR-125a-5p, hsa-miR-125b-5p, hsa-miR-140-5p, hsa-miR-17-5p, hsa-miR-199a-5p, hsa-miR-205-5p, hsa-miR-22-3p, hsa-miR-222-3p, hsa-miR-24-3p, hsa-miR-26b-5p, hsa-miR-30a-5p, hsa-miR-30b-5p, hsa-miR-331-3p, hsa-miR-34b-5p, hsa-miR-34c-5p, hsa-miR-7-5p, hsa-miR-744-5p, hsa-miR-9-5p

microRNA set: GO0060056 mammary gland involution
